ZNF148 (zinc finger protein 148)
Homo sapiens, ChEA3 tissue library, upper GI

Content: genes co-expressed with the factor in samples of this tissue

Co-expressed genes (300):
GOT1L1 RP5-1065J22.2 AC016909.2 AC005722.4 SEL1L2 MAPK6P2 RPL7P53 VN2R3P FCF1P6 BTF3P8 PLSCR2 RPL7AP26 KLF2P4 CFAP97 RP11-486G15.1 RPS15AP3 PHF6 SPATS1 SYCP2L SLC35B4 USP51 RPL5P23 ZNF501 FOXL2 ZNF717
ZNF266 RP11-80I15.1 NEK1 LPXN AJAP1 AP1M1 CYTL1 SPIDR RP11-546B8.5 PARP6 STPG2 VANGL2 AK5 COL13A1 ZNF701 RP11-543P15.1 RP11-8J23.1 GPR63 KRTAP5-11 FOXO3 SEMA6D SESTD1 SRFBP1 QPCT COL5A1
PSMC1P5 UQCC5 CDK6 FBN1 DCAF6 AKAP12 CACHD1 BOC PCDH7 MATN1 NFIB FUNDC2 IPO8 UQCC1 RP11-715I4.1 SLC35B3 MARCKS AC111200.2 TIA1 ZFP1 ZNF286B AC145141.1 FSTL1 RPSAP28 EDNRA
GPR3 RP11-798K23.5 CCND2 RPL12P19 MMUT ABCA10 ZFP28 CIB2 FAR2 RPS20P33 ENAH SDC2 RANP4 UGGT2 RPL7AP28 PTCH1 SRSF10P1 MRC2 RP11-1281K21.10 ADGRL2 PTPRH INTS4 MTCYBP12 RP11-436H11.1 CBX1
WDR19 ZNF521 TAMALIN RP11-793H13.10 CADM2 RP11-433A19.2 POSTN MAP1LC3C CFAP53P1 GLYATL2 RP11-341N2.5 PYGO1 HHIPL1 KLHL15 NPM1P6 IGHVII-20-3 ZNHIT3 NPIPB7 TTC3 MS4A5 VASH2 DAPP1 ARHGAP42 ZEB2 ASMT
CCR10 TRPA1 MEST ZNF605 RP11-312A15.3 TMEM131L PPT2 RP11-874G11.1 MEIS1 PTCH2 DOK6 CCDC8 RBM4 SLIRP-OT1 MSL2 XCR1 OGG1 RP11-925D8.1 MMP16 CEP97 KCTD12 WBP11P1 COL6A5 NREP METTL23
WNK3 ABI3BP COL4A5 JAKMIP2 KLHL9 SLC39A6 ZNF771 DCC SAMD14 EMILIN3 MICU2 GOLGA8J ADH5 PMCHL2 CPED1 RP11-701I24.1 OSBPL10 JAM2 DDX17 ATP5F1AP10 RP11-463D19.2 ADAMTS3 PBRM1 ALG9 DBN1
SRPK3 ARHGAP31 FREM2 IL7 RAB3GAP1 ZNF589 HELZ NFATC4 CIRBP RP11-389O22.5 PCDHB7 RP11-1046B16.1 TMX2 SRRM3 RPL21P11 TPO C1QTNF3 ARB2A RNF216 CEP63 PNISR NPM1P13 AC118758.1 GAS2 PLCB1
TRIM9 NFIA PCDHB3 ZCCHC4 PDGFRA RP11-385D13.1 TMEM168 MYT1L ZFYVE16 SMKR1 NPIPB15 RPL36AP48 PHF3 RP11-229M1.2 LTBP4 FAM20C DYM AC009237.8 COL6A3 SLC37A3 MCC BIVM PPP1R9A MGA GAB1
LRRC37A2 NRP1 RXYLT1 CALU N4BP2L2 TCTA RRP8 DLC1 RBPMS ZNF81 RPL7P38 ROR2 RP11-327P2.7 FBN2 ZNF625 ADD3 TMSB15B PHACTR4 CH17-164J11.1 DNAAF9 PDE4D COL5A2 ATF7IP KBTBD8 S1PR3
SYNRG TCEAL9 CLASP2 PDE5A HOOK3 RP11-452D2.2 NPR2 MTRNR2L12 CYP4F30P C1orf159 PLAAT2 ZNF576 VEGFC MRPS18A FAT4 HIC1 MRPL18 B3GNT9 LAMA4 AXIN2 COL3A1 VAPA SGMS1 MTRNR2L11 GRID2
GLI2 ICAM3 FNDC5 ADGRL3 FDX2 U2SURP RAP1GDS1 KCNH2 CASP7 ERBIN UQCRBP2 RAB6D ZNF703 CYBRD1 RPL15P2 RWDD2A MAP9 TLE1 CHD6 NRXN2 FNDC3B EFNA5 HRH3 SAMD3 IGHVII-28-2
